Organism: Homo sapiens
Source: KEA3, STRING library
Content: functional partners from STRING

Associated proteins (1249):
TNNI1, SPOP, FANCD2OS, OXLD1, CETN2, GNAL, TIMM17A, NEIL2, HORMAD2, SND1, ARF1, PAK2, LHX2, GLUL, MYL10, YWHAH, LRGUK, DMD, DHRS7, GNAZ, COL4A4, TRNAU1AP, ATP1A3, CAPN9, RAB11A,
PCSK2, ATP2B3, CAPN3, ATP6V0E2, FXR1, ATP2A2, DMC1, CLXN, NUCLEOLIN, TIAM2, FBXL12, HTT, NALCN, KIF3A, RERG, PDE4A, OCM2, CABP4, ARL11, MOS, ARL6, CTDSP1, FOS, PPME1, EIF4EBP1,
RHBDL3, CETN3, RHOT1, MUS81, TBC1D15, PLCB4, CCND1, ADCY6, PRKX, ARF3, PPP4C, CDK16, TJP1, RIMS2, UTRN, SEC31B, EEF1G, ENSA, AQP8, GPN2, PLD1, HSF5, TCF7L2, C5orf63, HDAC6,
STK11, PRRT3, KIF20B, ACSL3, MARCKSL1, ADCY7, PCLO, PPP1CB, GAPDH, OXSR1, PAK3, NUBP1, MEF2D, ERF, UBLCP1, GRIN2A, STK25, PRKAA2, TRIM23, HSD3B2, GYS2, ARL4C, RYR2, SOD1, ERC1,
FZD1, TBC1D4, FSIP2, GRIA1, ARL16, CABP7, MAPK9, FST, NRXN3, NDRG1, CPLANE2, FIS1, ACTN4, PBK, UNC13A, IMMP1L, RALA, DAP, RAB3D, MINAR1, HSF4, PRKN, RSU1, ZNF503, GABARAPL2,
GABRB1, PTPN6, ADCY4, ARL13B, VGLL4, BTBD1, RAB39A, SYT11, PTPRD, VCP, PRDX4, CDK14, CDK20, TOX2, TYK2, TRPC1, ARL17B, OSBPL7, RAB3B, MYOF, AXIN2, HRAS, GNRH1, RAPGEF2, CHRM1,
DNAJC27, RASL12, RHOV, PPP3CB, BLK, CHP2, VPS41, MYC, ORAI3, POTEG, EIF4G3, TRPM3, MARK2, CAPN11, ABHD14B, PAK4, CAMK4, GRIN2B, ARHGAP32, RASL10B, KCNMA1, PRKACA, MTOR, A1BG-AS1, SIRT1,
NOS1, NIM1K, PARP1, NMNAT1, CDK2, ATAD2, GIT1, TPM3, HDAC4, ZNF639, YWHAQ, NR5A2, AIF1L, ACBD7, RASL11A, HPCA, MAPK8, SFMBT2, EEF2K, AURKC, MAF1, CACNA1S, DYSF, PINK1, CSNK1G3,
RAB3C, CRTC1, GUCY2F, SOD2, BRSK2, YWHAB, TIMELESS, MAPK10, TWF2, MYO1G, PKD2L1, P4HB, DLG2, CS, H3C1, ADCY5, H3C11, EPHA1, PRKACG, MAP2K7, ARL4D, WNT5A, GRIK3, ITIH6, FKBP4,
HSPA1A, CETN1, KALRN, PLCG2, PLD2, PVALB, GPR21, GPR83, H2AZ1, BTBD3, SEC31A, SYN3, ARL5B, RASGRF1, CERS5, CDO1, MYL3, ATP2B1, RHOQ, CDK17, VAMP8, WNT9B, CIB2, KCNH6, POTEJ,
PIK3R1, OSBPL1A, SEC61A2, DIRAS2, MYL11, ADGRL3, CADPS2, OPTN, AKR7A2, RHOH, KCNIP4, ZBTB40, RPS19, PCP4, GUCY2D, STIM1, OSBPL6, TNNC2, PGBD5, PYCR3, ARL8A, TGFBI, RAP1GAP, FAM153B, ORAI2,
CAPN1, FZD7, PPP1CA, ATG4D, HPCAL1, PPP1R3D, ZNF398, COL4A6, MYO18A, ATG4A, RAC2, OSBP, SOCS5, PAK1, TMCC1, HDAC5, MAG, TCAIM, BRSK1, HSFX2, PSMC3IP, TRPM6, CACNA1A, GRIK1, IL16,
EIF4E, EPAS1, CTDSP2, RAC3, TDRD7, CACNA1C, FSHB, NTRK2, ANKRD2, CAPN2, GRM2, CAPN6, CACNA1B, CHRNA9, KCNU1, THUMPD3, SCN5A, CAMK2N2, TSC2, STX17, RHOJ, CREB3L2, CDKL2, RHOC, PPP6C,
GUK1, DGKG, PPP1R12A, FGF3, GATA2, CCDC106, TMEM14A, CIB3, DLG3, PPP2CA, EFCAB8, PPEF1, HSP90AB1, CDK10, CALML5, GCH1, NUMB, NRF1, DNPEP, ARHGEF7, MPZL3, FBXW10, ARL1, ZNF367, YWHAE,
H3C8, CAMK2A, ARF5, HSPA8, STX10, CDC42, CDC25A, PRDX1, SHPRH, HMGCR, MITF, ATF4, RND1, ATF2, ARRDC1, IMMT, PATJ, OSBPL2, MYL1, GRIP1, CALB2, RAP2C, RND2, RAB25, STK32C,
CALR, CLTC, PAK5, LHB, TRPC3, VAMP5, GRIA4, DIRAS3, CTSB, ACTN3, MYO9A, RPS6, CACNA1E, MAPK7, MFN2, MTMR7, LCK, RYR3, RHOA, RHOB, MCM10, ARL3, MAPK4, GABRB2, OMA1,
SPATA21, PLCB3, GRM4, POU3F1, DNAJC5, SBK1, ITIH5, RAD1, SGK2, MYH2, OTOF, WEE1, CABP1, PECR, NEK6, NUDT3, KRAS, RRAS2, RAB4B, CALB1, ATR, STK33, MYO5A, STK39, GRIN1,
CSNK1A1L, STK24, KCNH7, STK3, MACF1, HMCN2, STX8, ARPP19, CASP2, CPNE9, MYLK, TP53, KCNAB2, ARL9, SPO11, KCNN2, MTMR14, TRPM1, MAP2K5, ADCY2, MYO6, CERK, TPM2, CDC25C, PARP3,
PPP1R12C, AURKB, LYN, CASP7, MARCKS, HTR2C, CHRM5, TXNIP, CXCL8, HSP90AA1, ACTR3, DSTN, RASL11B, KIF20A, NRAS, PDPK1, ACSS2, PPP3R2, LAMP5, HASPIN, PDIA3, PIM2, LIMK1, AKT3, RAD51C,
ANK2, MGAM, EFHD2, ATP2B4, SLC17A2, CRB1, PRDX3, CALM3, NKX2-5, NCALD, EPHA4, PRKACB, AXIN1, PPP5D1P, CFTR, WIPI1, REN, ARL14, RAB12, EFCAB3, H3C6, ADCY9, SSUH2, RGS14, CALM2,
BCHE, CHCHD6, APLP2, CREM, RBM10, PCDHGC5, POLR3E, GRIN2D, KCNAB3, CDKL1, BMP2, DUSP21, TPM1, MYL5, FOXO3, DVL1, CAMK1D, RHOF, CASR, SLC17A6, CHCHD3, RASD2, ARL6IP5, SOCS7, KCNIP1,
TIAM1, DNASE2B, TRPC5, PDCD2L, STK4, PPP1CC, GRM1, MYT1, CDC7, CDK3, DTNBP1, PRKAR1B, ACSL4, PTPRF, AKT2, RHEBL1, INS, EP300, EHBP1L1, H2AZ2, ANAPC1, PTAFR, ARF4, KIF3C, ACTN2,
GATA3, JAGN1, PFKFB3, SGK1, RABL2B, WNT2B, TRPM2, MAPK13, ATG4C, SCGN, CTDSPL2, ATP1A2, SRPK3, RALB, PLAUR, TIMM50, ARL4A, PRKAR1A, ITPR2, GABARAPL1, TTN, WNT9A, COL4A2, CDC42EP2, MAPK3,
SNAP23, PPP4R1, ARRDC2, ADCY1, SEC61A1, SGK3, TXNDC9, GRIA3, USH2A, CDX2, GUCA1A, RPTOR, PTPRS, GSK3B, CCNB1, RERGL, NR4A1, CREB3L1, RAC1, CABP2, KCNIP2, HDAC9, SOX6, DECR1, ARL5A,
DNAJC5B, RHOG, ARL15, MAPK12, DNM2, GRM7, FBXW8, CALML6, STK32B, NCS1, VSNL1, STK38, EFHD1, ATG7, ECT2L, EGFL7, PLCB2, AIF1, TRIP13, EHBP1, NOTCH2, H3C3, TDRD5, SLC17A7, PI3,
NR3C2, RNPEP, KIF11, H3-3A, MYOD1, ADAM9, TEN1-CDK3, LHFPL4, SRPK1, CREB5, CACNA1F, CERS6, NRXN1, ASF1B, VPS13A, GNRHR, STX6, SHANK1, ADCY8, ITIH3, MAP3K1, TESC, MAP2K1, PPP1R10, EPHA5,
CCNB2, FBXO16, EFCAB9, RND3, CNGA3, SLC6A2, HSP90B1, INSRR, ADCY3, RIT1, GRIA2, BECN1, IL5, RAD54B, NUMBL, PTK7, TRPC6, IL5RA, RAB4A, RAP1A, MYO5B, RHOU, PDIK1L, CAMK2D, PLCE1,
DVL2, MRAS, MAP2K3, DNM1, DNASE2, PDZD7, ATP2C1, TATDN2, CGB2, MAPK15, FBXO24, HSPA1B, SLC25A33, BMP4, PRKG1, GART, ADAM19, JAKMIP1, ACTN1, RAB3A, KCNH2, CSK, GRM8, RIT2, PPP1R12B,
NOTCH1, RRAD, OSGEP, RAB39B, MYO5C, PNMA8B, SYNRG, SEPHS2, RUFY4, AKAP8, CYP11B1, H3C4, ARC, TSSK1B, DGKB, ANGPTL5, TBC1D17, STX1B, DNAJB1, DENND2D, SLC25A31, SYT7, MYH13, DLG4, PFKFB1,
PDE4B, GRB2, MAPK6, UNC79, P2RY10, UBR5, HSPA1L, DNAJC15, OSBPL3, CAPN5, H3-3B, GYS1, HCK, KATNB1, PALS2, ATF6, MYL12A, NDUFA9, SYT2, SLC25A5, VCX3A, GAK, DNM3, GAPDHS, ATP2A1,
CAMKK1, WARS1, SFN, SH3RF1, CAMSAP1, BNIP3, NOTCH3, RAB14, DNM1L, SHANK2, FBXW10B, FYN, MYO3A, BTBD2, YWHAZ, RPS6KC1, ZBTB1, WNT5B, AURKA, DLG1, TFAM, PPP1R1B, KCNAB1, CLTCL1, FBXL2,
HPCAL4, VCL, STK38L, SPAG17, RCAN3, NUFIP2, ERC2, SLC2A10, NUDC, GUCA1B, FZD5, WDR86, AKAP5, POTEI, SNRPN, DRC9, BIN3, LSG1, TANC2, ANKHD1, PSEN2, ANK3, MOK, SLC8A1, GRM5,
ITPR1, TDRD6, LAMC1, MYL9, ARHGEF2, CRELD1, ANGPTL2, RHEB, ARRDC3, TRIM16L, TRIM37, RASD1, KCNMB1, FBXW7, HSFX1, ZNF436, SRF, CNGA2, WNT4, CDK4, ZNF217, AK2, COL4A1, TMCC2, RAD54L,
LHX9, EFCAB7, MYL7, NFAT5, H3C7, ST6GALNAC3, CYP11B2, RAP1B, PCYOX1, SMAD4, CIB1, CREB1, MYL12B, EGF, SOX5, PTEN, NTN1, ATF1, PRSS33, FBXW2, CDX1, ACCSL, TSSK6, BAG3, ARPP21,
STX11, MYL6, EFCAB6, REM2, MEF2A, RIMS1, H3C12, CYP2B6, HCLS1, FRK, CAMK2G, CHEK2, ATG12, GLO1, SYT1, IRAK4, TSSK4, RAPGEF3, STIM2, SUGP2, H3C15, CIB4, RAPGEF5, MAP3K8, TNNT3,
CFL2, STK26, PCED1A, HSF1, MYH6, SYN1, CDC25B, MYO18B, VAMP1, FER1L6, CDK18, OPN4, NUCB2, HDAC7, TRPM8, ATP2C2, BMAL1, RPS6KB1, ATG4B, PPEF2, APP, ATP1A1, VMA12, PLEK, DIRAS1,
PARK7, CLHC1, EPS15, PTPN11, OCM, PPP3CA, UCK1, CALML3, SLC25A6, REM1, MAP2K2, PPP2CB, RAD17, PPP3CC, RALY, STXBP1, CDC123, GSK3A, ATG5, EFCAB13, TADA3, EDA, NUAK2, ARRDC5, CERS4,
FZD2, CHP1, TRPV5, HORMAD1, CDK5, APEX1, TIPE1, TRPA1, COL2A1, NRGN, ATAD2B, CDKL4, LILRB2, DRD1, CTNNB1, ASF1A, TSSK3, PACSIN1, PHF19, BTBD6, IFT81, CDK1, CSNK1D, RHOT2, STX1A,
RNF17, MYH7, KIF3B, SOCS6, AKT1, NRXN2, CSNK1A1, DNAJC11, MAP2K4, DRC8, POTEE, KCNJ5, EGFLAM, METAP2, SLC2A8, WNT2, TIMM17B, ARL5C, HSPA2, TMEM256, TNNI3, AKR1C4, NFATC1, GCM1, MYH1,
TRAF6, PIP4P1, MPP2, SMARCA2, P2RY14, SLC2A6, MYL2, LSP1, PHKA2, HSF2, CSNK2A3, RPS6KB2, STK32A, GRM6, CCDC3, ATP2B2, LAMC3, CD34, PPP5C, PDP2, CDK7, SMARCA4, NR4A2, PTK6, TANC1,
MFN1, CDK6, MAPK14, H3C13, TDRD1, ACSS1, BTBD17, MEF2B, CHRM3, ARF6, SRC, WDHD1, ADAM10, CAPN8, RAB7A, PPP1R3B, TESPA1, EGFL8, DUSP18, CSNK1G1, NOX5, ARHGAP15, FMR1, NR5A1, VAMP2,
HPGD, ULK3, GPX4, ACHE, HSPA5, CHEK1, CREB3L4, TGFB1, DRD5, ARL8B, WNT3, RAP2A, ERAS, CAT, MAP2K6, CLSTN2, NOTCH2NLA, NEK3, ITPR3, OR5V1, PFKFB2, ITIH4, PIK3CG, VWCE, BTK,
TH, H3-7, MARCHF5, GRIK2, CFL1, CREB3L3, NOC4L, FXR2, PIK3R3, DVL3, MX2, NT5C2, ATF6B, MAP3K3, NOS3, ARL17A, ARRDC4, RAB2A, EEF2, CDK15, MAP2, SFMBT1, CTDP1, MYL6B, SLC2A12,
USP32, BIN1, RYR1, CTDSPL, HDAC1, LHFPL3, RAB42, H3-5, SHROOM2, EEIG1, SLC17A8, RDH14, RAPGEF4, PSEN1, GABRB3, TNNC1, TRPM7, CDKN1B, MECP2, ODAD2, LMO1, OSBP2, COL4A5, NSF, CACNA1D,
PLCB1, CPLX1, PIM1, GBA2, CADPS, AKAP7, TMEFF2, RPUSD3, LAMP1, RABL2A, ACCS, TRPV6, ATMIN, OPA1, STMN1, SLC9A9, EFCAB11, PDP1, WEE2, GRIN2C, H3C2, SPEG, RAP2B, RAD54L2, FBXW9,
TJP2, PARP2, IGF1R, SEPHS1, PKMYT1, SYNGAP1, MAGI3, SPOPL, SLC2A13, RAPGEF6, CAPN15, NGF, MRAP, CER1, NEK2, H3C10, NEK7, DICER1, SLC6A3, MAPK1, CREBBP, IPMK, LRTM3, CSNK1G2, TNNT2,
LCP2, CALN1, RAB11B, XPO1, WNT1, MAPK11, KNSTRN, HIF1A, STOX1, CSNK2A1, RHOBTB3, EPS15L1, RHOBTB1, MEF2C, JUN, MPDZ, CALM1, PPP1R9B, GEM, FZD8, ATP2A3, CREB3, CSNK2A2, GRM3, CDK9,
RHOBTB2, UTP4, PTPA, RIPK3, RAD50, RCVRN, TPM4, KCNIP3, NT5DC4, H3C14, PPM1F, RASL10A, CNGA1, PKD2, NFATC3, STX12, ACSS3, ARL10, IPPK, TRAF7, RHOD, RRAS, MYL4, UNC13B, TPCN1,
UGGT1, WNT3A, TDRD15, SLC32A1, CAMTA2, CAMKK2, GUCA1C, ENTPD6, CCDC39, UNC13C, CERS2, CRB2, HACD1, MAP3K2, PPP3R1, CYP11A1, SYN2, POTEM, CLSTN1, STRN, TMPRSS4, PIK3C3, SNAP25, SH3RF3, SYT3,
STK16, PFKFB4, SYT4, PRDX2, CDC42EP4, PIM3, TSSK2, H3-4, SLC25A4, PSMD3, CABP5, PPM1E, ITIH2, CTDNEP1, PRKAA1, RAB2B, DEDD, PICK1, NFATC4, DUSP14, BDNF, CALML4, SLC17A5, YWHAG

Kinase: CAMK1 (calcium/calmodulin dependent protein kinase I)
